Gene set: PMC6719800-NIHMS1538149-supplement-2.xlsx-Q GSK-LSD1 6D DOWN GENES-GeneName
Species: Homo sapiens
Database: Enrichr library Rummagene signatures
Study: PMC6719800
Set type: gene sets mined from supplementary tables of open-access papers
Resource: https://rummagene.com/

Labelled down (1358):
RNASE4, SLC7A11, ZFP90, IKBKE, RELT, DZIP1, COL27A1, NEFL, PTPRZ1, NTN1, TRAM2, NLGN4Y, RNF152, STON1, STAM2, SLITRK5, SEC23A, RBMS1, KIDINS220, PRR5L, CCDC71L, FAXC, HACD4, RABAC1, CREB3,
KAT6A, CEP170B, BIRC2, CHAC1, CDH11, SLC4A3, ARMCX1, SEMA3C, B3GLCT, INSIG1, FAXDC2, ST3GAL4, PPFIA3, CPED1, KIF23, B4GALT1, EPB41L2, FGFR4, SLC22A17, COL5A1, APLP2, KCNQ5, TP53I11, STT3B, ACO1,
FMN1, NRAS, CLDN11, MET, STON1-GTF2A1L, PSG3, ADAMTSL1, PKM, FNDC3B, TTC3, TSPAN5, PLBD2, GDF11, SMARCD3, SMC6, SMN1, TNS1, MLEC, HDAC9, PEX5L, TMEM45A, LAMA1, ENTPD7, COL8A1, THBS2,
HEXA, MYLK, ADCY7, GLI1, ANO6, IDH1, LIPA, GRB10, RTTN, KDELR2, PTGS2, SERPINH1, WDR91, MCC, ADAMTS1, L1TD1, ARMC8, SMARCD1, TMSB4X, STAMBP, PARVA, HAS2, CHFR, OSTM1, NUDT15,
FMNL3, DCUN1D4, APLN, ROBO1, ZNF827, PHC1, MAP4, PRDM5, SIRT2, MYO10, CTSL, SLC39A13, OAS2, TC2N, SLC30A4, IFNK, SLC35B4, PRICKLE2, CCDC80, ERBIN, APC, ADARB1, MX2, SPHK1, PGRMC1,
IFT57, FAM171B, ZDHHC8, NRBP2, HHIPL1, FKBP9, PLCL2, ADAT1, FAABTP, TPST1, ECM2, NECTIN3, TRPS1, TNC, SLC35F3, PANX1, FKBP11, C1S, SPATA20, TSHZ2, MAN1A1, NEDD1, MEGF9, TMX1, CRTAP,
KIF21B, TNFSF15, ADAM19, PEG10, ZNF697, FMOD, IFIT3, CCSAP, STRIP2, EXT1, CHD3, KRABD3, OPTN, PLEKHO2, PI4K2B, DIAPH3, FAM110B, GPR176, NOMO1, AZI2, TBC1D2, MARCHF4, PEA15, LPGAT1, DPY19L3,
TNFRSF10C, PGM2L1, TTLL7, NYNRIN, ATP2B1, CREB3L2, CELF1, CCBE1, PDIA3, CACNB1, FBXO22, ABI3BP, LYSMD3, PTPN20, LAMC1, CDC42EP4, ROR1, ARSJ, GOLIM4, NRG1, VASP, ZNF318, WNT5B, STAC, PLCD4,
RIPOR1, NEFM, MSANTD3, ZC2HC1A, DNAJC3, ITGAV, GPR68, OTULINL, BCAT1, PGM3, USP24, MYO5A, FRMD4B, ABCG2, LNPK, GPR180, CTNNAL1, GASK1B, ADAMTS12, B3GALNT1, EXOC5, CD47, CSRNP3, PDE4DIP, MAGEH1,
UBR1, PTAFR, ST6GAL1, ATN1, TEDC1, RUSC1, FN1, TCEAL3, SACK1A, MAP7D1, TSPAN4, GSTM2, SMN2, POU2F2, DUSP11, ACSL4, NUCB1, JAK1, FZD4, ITPKB, ERO1A, RAB27A, TNS3, BMI1, MPP4,
SPP1, PDLIM7, CFL2, IFITM3, ZNF703, CDK18, CREB3L1, RBMS3, COL6A1, TMTC3, NBN, GJC1, SULT1A2, HSPA13, ZNF275, RASA3, TCP11L1, APOL2, MTMR4, TMEM132A, IL6ST, HTT, FLRT2, SLC25A24, MID2,
FKBP1B, TGFBI, SLC16A9, MEIS2, ATG4A, NFKB2, THBS1, SYNPO, RPN2, CLIP3, ITGB5, PLOD1, PLD3, GARRE1, SEC24A, ANKRD11, CDH24, DISP2, NEDD9, RTL8C, GPR161, BMP4, GNB4, IL13RA1, DNAJC13,
ROCK2, MRAS, MESD, ATP11C, B2M, COL5A2, TSPAN9, RBBP9, CALD1, ZNF711, INSYN2B, ARL4C, UHRF2, GCOM1, PRCP, CALU, MAN2A1, MECOM, NEK6, VANGL2, SLC39A6, VAV2, ARHGAP21, IVNS1ABP, XPC,
MICAL1, CASP7, SULT1E1, DPYSL4, PIK3CA, UBE2E3, LPCAT2, AREG, FSCN1, VPS54, AMIGO2, THSD4, CAMK4, DPP9, FRMD6, MMP14, MPP1, IMPDH1, ALDH1B1, SLC2A13, MON2, SLC39A14, CD274, DCBLD1, RBPMS,
PCDH18, RNF14, PTAR1, PTPN11, ARMCX2, OSBPL7, GOPC, NOL4L, TNFRSF1A, TAPBP, RAB32, CSMD3, SYNC, TGFBR2, CREBRF, NOMO2, CLTC, GALNT10, FSTL3, NACAD, LPIN2, GALNT6, NEDD4L, GLIS3, POPDC1,
E2F7, RASSF9, SAMD9L, DERL2, SLC8A1, RPN1, GBP2, TBC1D16, PCDH7, SNAP23, PPP6R1, NRSN2, MAP1A, DTX4, DMXL2, HDGFL3, RCN1, FAM168A, TLN2, ADH5, ANO4, CXCL3, CCM2, LSS, TLR3,
TJP2, GALNT14, TMEM35B, ST8SIA4, ZNF358, SLC35C1, SH3BGRL, NID1, CUL4A, ZNF280B, ZBTB47, MEIS3P2, STARD3NL, NCKAP5L, GLG1, NFATC1, RNF24, AJAP1, PPP1R12C, DPYSL3, TMED5, ZNF532, ARMCX4, INTS6L, FBN1,
DSG2, DZIP3, VOPP1, ST8SIA2, ELL2, GGH, TADA3, DNAJB11, INPP4B, RHOB, SLC2A6, PLA2G7, TCEAL7, LCP1, PSG8, IBTK, APBB2, PLEK2, TPM2, NYAP1, SH3KBP1, FAS, KIF7, RFLNB, HERC6,
BEND6, SOCS2, ARHGAP31, ARID3A, WFS1, SLC27A3, P3H2, PDPN, STRADB, ANTXR2, REL, SEMA4F, SLC6A15, CEP170, MPDZ, SLC9A1, MSANTD3-TMEFF1, CCND3, DSE, PLEKHO1, ANKRD50, SEC24D, IGFBP6, SPOCD1, PALM2AKAP2,
PSMB9, EGFL7, ERICH2, MGLL, GBP3, POGLUT2, CLSPN, RGMB, RAI14, PRKAB2, SLC2A9, TMEM14B, NXPH3, LAMB3, LEF1, RNF144A, PICALM, TMEM214, TTC7A, FEZ1, PSG7, ANKDD1A, COG6, ADCY9, ANKRD40,
SUGCT, PIP4P2, OSBPL11, DCBLD2, CEMIP2, LY6K, IFNAR1, CAPN2, G0S2, FBLIM1, CMBL, BCAR3, SYT11, LAMA3, CHST2, CILK1, LPP, TGIF2, RAP1BL, MCRIP1, HTR7, GAS6, SPCS3, TNFSF4, EFEMP2,
OLFML3, RAP2A, GBP1, EMC1, ADAMTS6, PIP4K2C, RTN4, STARD4, SEC31A, TBC1D9, MAP6, LPIN1, ANKIB1, P3H3, DOCK7, B3GNT9, PPP3CA, PIK3CD, TLN1, MAMDC2, CDK17, PLA2R1, QSOX1, LAMB1, TMED10,
CCDC8, MTCL2, MAGT1, ITPRID2, UGGT2, PLAU, ZC3H12C, AEN, SPATS2, SSR1, SYNE3, ROBO2, SOAT1, GOLM1, CD63, NR2F2, CD83, CA13, SDC3, DCLRE1B, EIF2AK4, SLFN12, IL24, KIF3A, CSF3,
CDH4, TLL1, SCRN1, SPIRE1, SCUBE2, TMEFF1, UGGT1, COL4A2, SYT1, EXTL3, NAV3, SV2A, SEMA7A, FAM114A1, RAC3, ANKRD33B, SCN4B, ARHGEF26, FAM219A, KLF6, FKBP14, TNFRSF10A, APOL1, TM2D2, SCN2A,
GNG11, GHR, CYBA, STT3A, PRSS23, SHCBP1, HMGCS1, PRSS12, TRIM3, TSHZ3, PCBP4, HSPG2, ARID5A, THY1, NCSTN, LNPEP, ITGA1, TSPAN17, PRDM8, CDV3, FBN2, WIPF3, ESM1, ASCC3, MATN3,
MME, CSPG4, WSB2, TNF, MTMR10, ENAH, SCARA3, KDM6A, COPB2, CSMD2, SEMA6D, GRIA1, APOL6, NRGN, ANKRD6, CCN1, SULT1A3, CEACAM5, DLG4, PLXDC2, CCN2, MOB3B, SULT1A1, ABL1, SLC35A5,
CCND2, AAK1, CIC, COL22A1, CCDC68, CEP57L1, HSP90B2P, SLC41A1, MGAT5, PRRC1, F2R, SSR2, LUZP1, FADS1, PAPPA, ARHGEF40, RHBDF2, BNIP3, OSTC, RELL2, WDR41, HMCN1, TPM3, CANX, ITGA4,
L1CAM, ABL2, PCSK5, MYH9, MYCBP2, HSPA5, XYLT2, TOMM40L, SEPTIN11, TMEM263, TCF7L1, ITGB1, ZNF518A, RHOQ, GPC6, EFR3A, SZRD1, ARPC1B, ARHGAP42, THSD1, TGM2, TMEM98, HHIP, C3, CERCAM,
MMP1, SNPH, PAPSS2, DDIT4, SGCB, KCNJ15, RASGEF1A, LRRC61, IL31RA, PAPLN, GLI3, EFNB1, MYO9B, EFNB3, TMED7, NLGN4X, ARHGAP18, MLLT11, INHBA, FBXO2, TTC7B, SSR3, CKAP4, AKT3, P4HA2,
MAP4K2, CD40, XAF1, FOXN3, GREB1L, ZNF618, PRKCA, FOXD1, TWF2, SNTA1, SESN2, MEX3A, BRSK1, DENND2B, WNK4, TUBA1B, PDE4D, MX1, SURF4, TXNDC11, FBLN5, CYP4V2, NCK2, ERAP1, FGD6,
CSGALNACT2, PRKACB, VCAN, OAS3, DAB2, ALDH1L2, SNX21, ARFGAP3, PPIB, REXO2, GNPTAB, TRIML2, AIDA, TMEM41B, KRT222, EXTL2, TBC1D8B, STON2, SACS, SMARCA1, SLIT3, PAG1, SCPEP1, C2CD2, PSG4,
ISL1, ANTXR1, PCNX4, S1PR1, MMP10, LRP1, TUBB6, SANBR, EVI5L, CIBAR1, HYCC1, SERPINE2, SUCO, AK5, IFI44L, PXN, CATSPERQ, COL16A1, NOMO3, UGP2, GNG2, MAML2, DOCK10, NDUFC2, TXNDC15,
PHF20L1, MAN1B1, AOX1, SYNE1, PRICKLE1, ACSS1, CLN5, EXT2, CDK6, PALS1, ITGA5, DNM3, TRIB2, SLC36A4, CMTM3, POSTN, PDGFC, B3GAT3, COL4A1, GXYLT1, DRAM1, MACF1, GRK3, LRRC3, SDF2L1,
CCDC90B, MARVELD1, FZD8, PYGO1, HERPUD1, ABCC4, CDC50A, TMCC2, TUBA1A, DUSP16, PIAS3, DGKZ, CPE, RET, CDR2L, CEP97, COL17A1, SMURF2, STK10, PABPC4L, OSBPL6, BMPR2, AFF4, BACE2, FBXL2,
CLASP2, SLC9A6, MELK, MMP2, SEMA3D, P4HA1, DHX29, SEMA5A, ZNF462, HEATR5A, ARFGAP1, COL12A1, UTP20, AXL, CNTNAP1, NXPE3, PPIP5K2, TNFRSF10B, IL12RB2, PSMD2, COL5A3, ACTR3, SPATS2L, CLMP, XYLT1,
PDE1C, TENM3, GCLM, RHOBTB1, CPLANE1, KCTD10, DCTN1, SORL1, RRBP1, PID1, IFT81, NRCAM, HYOU1, CBX1, CYP27B1, GNA12, RALA, TMEM39A, LDLR, MYBL1, UGDH, NLGN2, LRP12, APOE, KRT33A,
MYADM, SH3BP2, HSP90B1, ZHX3, RPS6KC1, DOCK11, AADAT, DIXDC1, MYDGF, PTPRU, THRA, CXCL2, DNAJC1, LRP10, GPATCH2L, PNPLA6, COL1A1, SDK2, SLC16A7, CRELD2, ZBTB8A, DNAJB14, ITGB6, MYZAP, ANKRD13A,
F3, WNT5A, CDC42EP5, TXNRD1, LGALS1, LOXL2, PPFIBP1, P4HB, BMERB1, FYN, COLGALT1, SIRPA, TRO, NTNG1, CDC42BPA, PPM1K, CEACAM1, TNIK, RTN2, CSF1, ROR2, S1PR3, MB21D2, HIVEP3, MANF,
SLC4A4, RBFOX2, GALC, RBP1, FER, MYH15, CORO2A, PGGHG, ALCAM, PDP1, LIFR, UAP1, KLHL5, JAG1, KCND1, EVI5, SESTD1, PDIA6, IL1R1, CAPN5, SCARB2, FOXM1, RUSC2, BMP1, ITM2A,
YIPF5, NAV1, SRPX, ITPR2, TMED7-TICAM2, CNN3, CALR, WASHC4, LARP6, MGAT5B, ILK, PTGFRN, TRIO, CEP85L, SCN8A, PDK3, JUN, PUS7L, B4GALT6, SPRED1, BACE1, TGFB1I1, IL7R, FGF5, DSEL,
MAN1A2, KCTD12, RALGAPB, SPDL1, RFTN1, ADAMTS4, CHST11, MAP3K2, CPM, PLOD2, ARSK, FBXL7, TCEAL5, FHL1, SLC7A8, PIK3C2A, POFUT2, TBKBP1, SH3RF2, PXDN, KIF3C, HOXD8, COMMD3-BMI1, TOX, HHAT,
TMEM200A, EVC, POGLUT1, IL10RB, MICAL2, ENC1, GALNT2, ORAI1, VAMP4, USP35, ATP7B, CEP290, TAP1, TCEAL8, CAV1, DOCK1, CYGB, GNG12, ANXA6, PDIA4, TENT5A, SLC39A7, PDE5A, HAPSTR1, OBSL1,
PAQR3, LRP3, CTSZ, ZHX1, ATP2C1, WIPI1, PELI1, DEPDC7, NUMBL, GALM, DLC1, AP2B1, ZNRF1, NSF, FABP3, PSG1, APBB1, SEL1L, IFI30, GPR3, DNAJC10, RELL1, FSTL1, CIT, DNAJB4,
TMEM14EP, PEAR1, SGCE, HERC1, SSH2, CTSK, MTR, PRKD3, ACTN1, CXCL1, FAT1, COL1A2, MMP3, SEC61A1, KATNAL1, DAGLA, PTPRG, SMPD1, FRMD4A, DRC11, AZIN1, RAB8B, DENND2A, EDNRA, UHMK1,
ANXA5, MICALL2, RAB11FIP5, ARHGAP29, PARP8, BASP1, PIGK, USP11, UBTD1, LYPD6, TBC1D1, UBXN2A, LIMA1, CDH10, TWSG1, POLR2M, PHLDB2, GMPPA, SLC30A1, BCAP29, EVA1A, RRAS, TNFAIP3, SULT1A4, IFITM2,
CCSER2, ARHGEF28, EFHD2, KITLG, TBX3, CHPF2, MAP9, ZFYVE16, NAGLU, DPY19L1, KRR1, PCTP, TGFB1, TNFRSF10D, CDH13, GPAA1, TMEM14C, SEC16B, ETS1, TCF19, SLC16A1, FSD1, SDK1, MEIS3, PLXNA1,
PDLIM4, GLT8D1, RAC2, MICAL3, CDKL5, ENG, EHD3, TESK1, NUCKS1, MFAP5, GPC4, TMEM44, PDCD1LG2, MMP19, MAF, MEF2C, TRIB3, MAP3K3, SFRP1, NKX3-1, SHANK3, HYI, TMED8, L3MBTL3, PLOD3,
CSRNP2, ADGRB2, IGFBP4, HGSNAT, IQSEC1, COL3A1, HEPHL1, LAMC2, GPRIN1, AS3MT, PSG6, TRAF3, PCNX1, NTM, PTPRM, MCAM, SGTB, HEG1, ZFP42, GDPD5, CDC42EP2, DOCK4, SLC10A2, BACH1, DCPH1,
RBM24, VEGFC, AP3S1, SCMH1, SLC33A1, MARCKS, FCRLA, MOB1B, FKTN, DUSP23, PAK1, SPARC, MTMR2, GRK5, CEACAM7, ZFP36L2, CTSS, FZD2, TMED9, GNAI3, PGAP4, CDCP1, JAZF1, RASSF8, SLC39A1,
OSBPL8, SLC12A2, IL33, PHLDB1, VAMP7, PLEKHA5, EDEM1, CIP2A, NRIP3, PHACTR1, SLC27A6, MCFD2, SDCBP, MAGEE1, MTPN, LPCAT3, SLC9A5, RTL8B, POGLUT3, BPNT2, FILIP1L, BOC, BCHE, PLK2, STEAP2,
GEM, LRP4, MEIS3P1, TAGLN, CAVIN3, RPL22L1, NDST1, ASAP2, NT5E, TAB3, TMEM14DP, ARTN, GPX8, SLC25A46, POMGNT1, ESYT2, WARS1, CEACAM6, SLC25A30, MAPK11, RTL8A, IL1A, TGFB2, DZIP1L, ASPH,
MAP3K7, GLT8D2, NDUFC2-KCTD14, PCYOX1, LHFPL6, RAP1B, C1R, MAP1B, CTSV, EHD1, CHSY1, ZFP36L1, ADAM9, NUAK1, DAP, PCSK9, MAGED2, RSU1, SLFN12L, BLVRB, RELB, PLAGL1, NPR2, CD276, HOOK3,
COL11A1, LMAN1, FRMPD4, CHSY3, GLCE, ECE1, KIRREL1, PSG9, RAB23, ITM2C, ACVR1, BBS7, FAM167A, TEAD2, CD1D, PTPRK, PDE8A, SH2D5, APAF1, ABCA1, NEXN, ADAM10, DKK3, SDC2, ASIC1,
COPA, LRRC59, FAT4, AP2M1, DNAJB9, EHD4, BRCA2, KDELR3, LPXN, MVD, SLC7A2, ALDH2, NOD1, PKD2, CIB2, ZBTB41, NT5DC2, MAPKAPK2, SNX7, CDK2, RHOC, CTIF, NRP1, TCF12, EMP3,
RNF180, MAGED1, CHD9, NF2, UBA6, PCSK7, EOGT, NFE2L3
